Compounds and their targets, Probes & Drugs
Organism: Homo sapiens
Each line gives the genes, then the name.

RHODESAIN (covalent; biochemical pActivity 6.48) -> PD224813
RHODESAIN (covalent; biochemical pActivity 6.52); CTSB (covalent; biochemical pActivity 4.91) -> PD136058
RHODESAIN (covalent; biochemical pActivity 6.7); CTSB (covalent; biochemical pActivity 4.64); CTSL (covalent; biochemical pActivity 4.46) -> PD136068
RHODESAIN (covalent; biochemical pActivity 6.72) -> PD224799
RHODESAIN (covalent; biochemical pActivity 6.8) -> PD224777
RHODESAIN (covalent; biochemical pActivity 6.91) -> PD224785
RHODESAIN (covalent; biochemical pActivity 6.97) -> PD224779
RHODESAIN (covalent; biochemical pActivity 7.0) -> PD224807
RHODESAIN (covalent; biochemical pActivity 7.04) -> PD224795
RHODESAIN (covalent; biochemical pActivity 7.1); CTSB (covalent) -> PD136060
RHODESAIN (covalent; biochemical pActivity 7.25) -> PD224775
RHODESAIN (covalent; biochemical pActivity 7.25); CTSL (biochemical pActivity 6.24); CTSB (biochemical pActivity 6.0) -> PD224815
RHODESAIN (covalent; biochemical pActivity 7.28); CTSL (biochemical pActivity 6.65) -> PD224781
RHODESAIN (covalent; biochemical pActivity 7.33) -> PD224817
RHODESAIN (covalent; biochemical pActivity 7.34) -> PD224783
RHODESAIN (covalent; biochemical pActivity 7.46) -> PD224811
RHODESAIN (covalent; biochemical pActivity 7.52) -> PD135973
RHODESAIN (covalent; biochemical pActivity 7.54) -> PD224791
RHODESAIN (covalent; biochemical pActivity 7.62) -> PD224773
RHODESAIN (covalent; biochemical pActivity 7.7) -> PD224763
RHODESAIN (covalent; biochemical pActivity 7.71); CTSL (biochemical pActivity 6.74) -> PD224787
RHODESAIN (covalent; biochemical pActivity 7.88) -> PD224769
RHODESAIN (covalent; biochemical pActivity 8.07); CTSL (biochemical pActivity 6.8) -> PD224765
RHODESAIN (covalent; biochemical pActivity 8.46) -> PD135975
RHODESAIN (covalent; biochemical pActivity 8.82) -> PD224803
RHODESAIN (covalent; biochemical pActivity 9.3) -> PD224651
RHODESAIN (covalent; biochemical pActivity 9.35) -> PD224801
RIOK2 (biochemical pActivity 7.01; cellular pActivity 6.39) -> CQ627
RIOK2 (cellular pActivity 6.89); KCNH2 (cellular pActivity 6.76) -> ERGi-USU-6 (mesylate)
RIOK2 (inhibitor; biochemical pActivity 5.67) -> GW641155A
RIOK2 (inhibitor; biochemical pActivity 5.92); GSK3B (biochemical pActivity 5.2); NNT (inhibitor; biochemical pActivity 5.8) -> GW809885X
RIOK2 (inhibitor; biochemical pActivity 6.86; cellular pActivity 6.31) -> CG211
RIPK1 (biochemical pActivity 5.3) -> PD242019
RIPK1 (biochemical pActivity 5.45) -> PD242271
RIPK1 (biochemical pActivity 5.5) -> PD241984
RIPK1 (biochemical pActivity 5.62) -> PD242018
RIPK1 (biochemical pActivity 6.5) -> Necrostatin 2 S enantiomer
RIPK1 (biochemical pActivity 6.5; cellular pActivity 7.12) -> Necrostatin 2
RIPK1 (biochemical pActivity 7.03) -> PD218908
RIPK1 (biochemical pActivity 7.06; cellular pActivity 4.06) -> KWCN-41
